blepharophimosis-impaired intellectual development syndrome
Rattus norvegicus, Rat Genome Database disease ontology annotations

A syndrome that is characterized by a distinct facial appearance with blepharophimosis and global development delay and that has material basis in heterozygous mutation in the SMARCA2 gene on chromosome 9p24.

Identifier: DOID:0081442
Synonyms: BIS; SMARCA2-related blepharophimosis-intellectual disability syndrome
Parent terms: is a autosomal dominant disease; is a blepharophimosis; is a intellectual disability; is a syndrome
Evidence codes: ISO sequence orthology

Genes annotated directly (1):
- Smarca2 (SWI/SNF related BAF chromatin remodeling complex subunit ATPase 2): ISO from OMIM; ISO from ClinVar PMID:12419247
